GO term: visual learning
Species: Homo sapiens
Database: Gene Ontology annotations
Description: Any process in an organism in which a change in behavior of an individual occurs in response to repeated exposure to a visual cue.
Identifier: GO:0008542
Parent terms: is a visual behavior; is a associative learning
Aspect: biological process
Evidence codes: IEA electronic annotation; IMP mutant phenotype; ISS sequence or structural similarity

Genes annotated directly (1):
- CHRNB2 (cholinergic receptor nicotinic beta 2 subunit): involved in, IMP PMID:15964197

Genes annotated directly: involved in, ISS; IEA (5):
- FOXB1 (forkhead box B1)
- NETO1 (neuropilin and tolloid like 1)
- PLN (phospholamban)
- RGS14 (regulator of G protein signaling 14)
- TAFA2 (TAFA chemokine like family member 2)

Genes annotated directly: involved in, IEA (11):
- NDRG4 (NDRG family member 4)
- CHRD (chordin)
- NOG (noggin)
- CREB1 (cAMP responsive element binding protein 1)
- ABCC8 (ATP binding cassette subfamily C member 8)
- SYNPO (synaptopodin)
- PIAS1 (protein inhibitor of activated STAT 1)
- RAG1 (recombination activating 1)
- KIT (KIT proto-oncogene, receptor tyrosine kinase)
- TUBA1A (tubulin alpha 1a)
- DEAF1 (DEAF1 transcription factor)

Genes annotated directly: involved in, ISS (7):
ABCA7, APP, DRD3, NF1, GRIN1, DRD2, DRD1
